IMP cyclohydrolase activity
Rattus norvegicus, Gene Ontology annotations

Catalysis of the reaction: IMP + H2O = 5-formamido-1-(5-phosphoribosyl)imidazole-4-carboxamide.

Identifier: GO:0003937
Parent terms: is a cyclohydrolase activity
Aspect: molecular function
Evidence codes: IBA biological aspect of ancestor; IDA direct assay; IEA electronic annotation; ISO sequence orthology; ISS sequence or structural similarity

Genes annotated directly (1):
- Atic (5-aminoimidazole-4-carboxamide ribonucleotide formyltransferase/IMP cyclohydrolase): enables, IDA PMID:9332377; IEA; ISS; IBA; 1 more
